TRAF6
Homo sapiens, miEAA, NPInter mature

microRNAs (32):
hsa-miR-7153-5p, hsa-miR-889-3p, hsa-miR-448, hsa-miR-580-3p, hsa-miR-523-3p, hsa-miR-552-3p, hsa-miR-657, hsa-miR-516a-3p, hsa-miR-656-3p, hsa-miR-146b-3p, hsa-miR-589-3p, hsa-miR-466, hsa-miR-154-3p, hsa-miR-519b-3p, hsa-miR-518e-3p, hsa-miR-519a-3p, hsa-miR-1266-5p, hsa-miR-556-3p, hsa-miR-149-3p, hsa-miR-374b-3p, hsa-miR-522-3p, hsa-miR-670-5p, hsa-miR-526a-5p, hsa-miR-410-3p, hsa-miR-126-3p,
hsa-miR-518f-3p, hsa-miR-519c-3p, hsa-miR-374a-3p, hsa-miR-518d-3p, hsa-miR-520c-3p, hsa-miR-146a-3p, hsa-miR-369-3p
